Organism: Danio rerio
Source: Alliance of Genome Resources curated wild-type expression
Aspect: zebrafish anatomy

Genes expressed here (1):
- ca16b (carbonic anhydrase XVI b): (Segmentation:14-19 somites, RNA in situ)

Structure: lateral wall neural rod
Portion of tissue located at either side of the neural rod.
Identifier: ZFA:0000993
Parent terms: is a anatomical entity; is a portion of tissue; part of neural rod
